ELF2 (E74 like ETS transcription factor 2)
Homo sapiens, ChEA3 tissue library, circulatory

Content: genes co-expressed with the factor in samples of this tissue

Co-expressed genes (300):
ZNF141 ZBTB44 ATAD2B ZNF638 ARID2 CCDC66 DYRK1A HMBOX1 ZNF791 EFCAB13 TUT4 RORA SNX13 AGO3 PHIP ZNF555 SMAD4 ZNF506 MTO1 KMT2C ZFYVE16 ZNF347 CEP350 ZFP14 ZNF546
TDRD3 SHPRH ZNF136 CLK4 BAZ2B XRN1 CNTLN ZNF445 LRIG2 MED13 ZBTB10 PRDM5 CCDC30 BRWD1 CDKL5 HIPK3 ANKRD10 ZNF708 ZNF37BP KANSL1L PTBP2 HELB AC024560.3 TEX9 TTBK2
ZNF529 ZNF264 CENPC DENND4A CTDSPL2 PDE7A PCCA LRCH3 ZMYM2 ERBIN HELZ ZNF283 FAM135A ODF2L CREBRF ZNF91 USF3 DELEC1 ZNF280D ZDHHC17 POLK NUFIP2 STK3 RALGAPA1 REV3L
UBN2 SBF2 ZNF37A CYB5R5 MBD5 N4BP2 RP11-274B21.1 ZNF611 CTD-2554C21.2 ZNF431 SSBP2 FBXL4 NPAT KRABD5 WHAMMP3 GABPB2 POU2F1 ZNF292 APOL4 INTS6 GOLGA2P5 KLRD1 N4BP2L2 OLA1P3 SPEF2
LHFPL5 SMAD2 KIAA2012 ZBTB25 KDM7A LRRC37B GPATCH2L FAM47E RGMA ZNF233 RASEF PCDHA4 FNTA ZNF615 PLEKHA5 ZNF224 RP11-33B1.1 CFLAR C8orf34 CYB5R4 ZNF383 SCAF11 PPM1A BRAF TAOK1
MORC3 LRRC37BP1 ANGEL2 C4BPB C4orf36 ATRX MKLN1 ZNF562 TET2 INO80D CCDC125 ZNF44 USP37 AP3B2 POC1B CNKSR3 FBXL3 NIPBL ZNF780A CCDC122 AK9 ZNF644 RBM39 NSD3 PTAR1
TRIM33 MBTD1 ZNF814 DDHD1 ZC3H11A RP11-453N18.1 CEP95 PHF20L1 CCDC7 RP11-455G16.1 BCLAF3 SPATA6L SETDB2 KLHL24 ZNF480 SMG1 MYSM1 TRAPPC3L GLB1L3 CREB1 NXNL2 CYP46A1 DENND6A ZNF160 RPAP2
HAPSTR1 SERPINA10 CRLF3 SYNE2 MLH3 BPTF ZNF154 USP15 USP33 ZNF440 B4GALNT2 ZNF548 STARD9 ZNF8 ZBTB37 PLEKHA1 ZNF765 ACSBG1 PTEN KIAA0825 FEM1B ZC3H6 DDX50P1 ZNF808 JMY
RAB21 CFL1P1 MTRFR ZNF519 VNN3P FGF13 CCDC186 KCNJ13 ATXN7 RGSL1 ARHGAP26 RAPGEF6 CCDC144BP ACSM2A RNPC3 TIGD1 CBLB DMTF1 PHC3 RICTOR SCLT1 PTGR2 AC008072.1 POLR1HASP SFMBT2
POU5F2 ARIH1 ERCC6L2 NPAP1 DNAJB14 RPS6KA5 DGKH SCAI STK33 RBM12B MUC20 RP11-9J18.1 GALR1 NCOA2 REL NR2C2 NOPCHAP1 ZDHHC15 TBL1XR1 LRRTM2 ZNF782 RUFY3 CLEC4E EPPIN PPIP5K2
OMG NPIPB4 SOS2 PDE6A RP11-153M7.3 AKR1B15 CPLANE1 ERVW-1 CFAP69 EYS ARID1B CAPS2 OTULIN RDH16 LYST HTN1 RLF IGFL4 C12orf76 RP11-646I6.3 CRBN ASPA OPHN1 KLF8 PHF3
BLOC1S6 SP3 ZNF254 ASB4 SMC5 PIKFYVE SMG1P3 ZNF675 PPP5D1P VPS13C MYO9A PTPN4 STRN ASH1L SETD2 QKI RP11-484L7.2 FGFR1OP2 ATP10B CHD9 AKAP9 ZNF471 AKAP13 TMC2 EFCAB6
